CYP2B6
Homo sapiens, Harmonizome dataset Pathway Commons Protein-Protein Interactions

cytochrome P450, family 2, subfamily B, polypeptide 6. This gene, CYP2B6, encodes a member of the cytochrome P450 superfamily of enzymes. The cytochrome P450 proteins are monooxygenases which catalyze many reactions involved in drug metabolism and synthesis of cholesterol, steroids and other lipids. This protein localizes to the endoplasmic reticulum and its expression is induced by phenobarbital. The enzyme is known to metabolize some xenobiotics, such as the anti-cancer drugs cyclophosphamide and ifosphamide. Transcript variants for this gene have been described; however, it has not been resolved whether these transcripts are in fact produced by this gene or by a closely related pseudogene, CYP2B7. Both the gene and the pseudogene are located in the middle of a CYP2A pseudogene found in a large cluster of cytochrome P450 genes from the CYP2A, CYP2B and CYP2F subfamilies on chromosome 19q. [provided by RefSeq, Jul 2008] (NCBI Entrez Gene Database, 1555)

Link: http://www.ncbi.nlm.nih.gov/gene/1555
Set type: interacting protein
Association: protein-protein associations from low-throughput or high-throughput protein-protein interaction data
Measurement: association by data aggregation

Genes (1):
- HNF4A (hepatocyte nuclear factor 4 alpha)
